Organism: Mus musculus (genes given as human orthologs)
Source: Harmonizome dataset ChEA Transcription Factor Binding Site Profiles
Set type: transcription factor binding site profile
Association: gene-transcription factor binding site profile associations from low-throughput or high-throughput transcription factor functional studies
Measurement: association by data aggregation

Genes (647):
PCDHGC4, GBP2, H1-1, TCEA1, PRKRIP1, PLEKHM3, H2AC11, TNFRSF13B, ETS1, SRP54, FDFT1, NDUFS1, CXCR5, USP6NL, FGD2, BLNK, PAN2, NAPA, ENO4, PARP9, RBMX, ZC3H10, ARID1A, YIF1A, ASS1,
BST2, AEBP2, GNAZ, ITGB3BP, RAD54B, TUBA3E, SLC15A3, GRK5, MRPL55, TAGAP, PEX13, CAPN5, TLR4, NAMPT, IKZF3, SF3A3, CSNK1A1, PCGF5, ADAMTS6, SAR1B, ATP10D, CEP20, ZNF830, PRRG2, RBM12B,
FUNDC2, ANKUB1, ZBTB32, AMY2A, ZWILCH, GBP4, SIRT6, SLC39A10, VPS26A, DPAGT1, C2CD2L, AMZ2, TNFSF13B, CASP1, OXSM, FBXO36, ACOX3, HK3, FBXO17, SPRED2, NMI, IRF4, WFDC5, SLA, N4BP2L1,
BRCA1, EBAG9, NCSTN, FBXO39, AURKB, CIITA, PDLIM2, TOB2, AP1S3, EDEM1, QTRT2, GPR18, IFI35, ZNF394, BBOF1, TRIM26, CNP, ASTL, BARD1, PNRC2, ITGB1, PREPL, PPIL3, CLEC1A, CLASP1,
AAAS, DNMT3A, ENTPD5, INIP, OR2V1, IRF5, TSPYL4, RO60, IFNLR1, FBXO43, S100A13, PHF23, CFLAR, IFIT1, PLSCR3, CTRL, SLC2A6, ZNF385A, POU2F1, TMEM67, ZFP91, IRF2BPL, GNB2, RBM43, PTPN18,
CCDC61, RPS14, TMEM151A, ATAD1, UBE2V1, BCL9L, FAM76B, H2AC14, CD37, F2RL1, UBA7, H2AJ, XRCC5, ZNF296, ACAD9, ARL6IP1, CD74, RHEBL1, HSP90AB1, PCYT1B, MYBL1, H4C1, PPT1, MAST3, BCL2A1,
NIF3L1, MCRS1, SNX1, BCOR, DAPP1, NEDD4, NOD1, MAD1L1, MRPL13, DNAJC10, NDUFS7, TMEM168, RAF1, BTC, CENPA, PSMA2, CIPC, IRGM, PPM1K, MEX3C, PCDHGC5, HMGB1, CFAP43, TMEM50A, WDR11,
ZFYVE26, CTSS, PUS10, SCD5, FARS2, ATXN7L1, IFIH1, ELF1, IRAG2, UBL7, RNF141, CAP1, SLC17A5, RPL4, DNAJC16, CPSF2, TOMM40L, CASP8AP2, CCDC167, CEP83, ZC3HAV1, SEM1, SLC25A1, APTX, XRN1,
MTBP, LY86, HSDL2, RFX4, MST1, VPS54, PHF11, CBLN3, NAA16, PSMB8, ISG20, SECTM1, COX16, ZKSCAN5, ANKRD54, MX2, NCLN, AIF1, SF1, AKAP13, CHORDC1, GBP5, POLD4, AP2B1, H2BC17,
GANC, NCF4, ERH, ZNF180, ZSWIM1, GGPS1, RHOBTB1, PNPT1, CTPS2, CARF, ANKFY1, NDE1, MOV10, ZDHHC17, BEND6, CCDC122, ZPBP2, TFF1, ARNT, H4C14, OR5J2, RAB2B, SOCS1, MNT, PRRX1,
PSME2, COPA, TUT4, SHLD1, RFX5, FLT3LG, YPEL5, COX18, NUF2, LGALS8, LTBP1, DNAJA2, TPT1, TIMMDC1, IRF7, BIRC2, CR1L, AKR1B1, ZCCHC7, NAE1, UVRAG, USO1, STAT1, BCAR3, BID,
HLA-G, NVL, TEFM, EHD1, OR10Q1, H3C8, ARMCX3, B3GNT2, GNL3L, PPP1R11, TOX4, ARHGAP30, ARMC8, PDCD11, TRIM41, CD53, THAP12, ALG9, ZMYND11, ZUP1, SP110, TRIM21, BCAP31, FKTN, B2M,
DGKA, GTF3C6, CD274, PPM1M, PSMB9, RAB11B, UCP2, GADD45G, EIF4A2, JTB, ZEB2, M6PR, RNASE4, TOR1AIP1, FYRD1, CABYR, MAN2B2, SUGCT, PGGHG, SEC24A, TCOF1, PGAP6, SLCO5A1, BTK, ARMC5,
RORB, IVNS1ABP, KDM5A, EEF1B2, APOA2, H3C1, KATNA1, PIKFYVE, ZNF22, NFKB1, DNAJB6, CCT6B, NAP1L3, HK1, KCNQ5, CXCL10, VPS25, TUT7, H4C16, INTS13, CD69, TP53, RBBP9, CLEC12A, SELENOW,
ATAD2, TLR9, BAZ2B, NECAP1, ANKMY1, EZR, TRIM56, IRF9, TMEM140, PRDX6, ANKRD24, GRAMD2B, UCHL5, PTCH1, UBE2I, RAB21, CTSO, TMEM87A, F8, RAD51B, ERP29, TMEM131L, P2RY12, HLA-DMB, LRCH1,
RUFY3, NBR1, ADAR, SYVN1, ACSL5, BHLHE40, DKK3, ACAD8, EPSTI1, FBXO8, KCNMB4, PCDHGB4, ARSK, CIAO2A, ELMO1, ALDH3B1, TMED7, CYSLTR2, LDLRAD4, PARP14, ARID4B, SMG1, SLC30A5, USP44, IRF2,
APCS, SNX30, RAPGEF6, ZNF608, CYBC1, DCLRE1C, H4C8, UBXN11, CUTC, DYNLL2, MADD, SLC9A8, CD164, PECAM1, TNFSF10, ZBP1, OSBPL9, SKIL, GRINA, H3C11, SYT1, TUBB3, ZFX, VARS2, LYRM7,
ADTRP, TSEN54, PLEC, HERC3, TMEM229B, SMG7, RINL, SMCR8, MTFP1, PI4KA, TAPBPL, DUSP2, ZNF667, SUV39H2, CSTF2T, BBS12, SLC10A7, USP18, CYTIP, RABGGTA, NOSIP, ASPA, ZSCAN12, TUBA3C, ERAP1,
YWHAG, MARF1, STAT2, TAP1, H3C2, TRIM5, SEC23B, MEIG1, DTX3L, UFC1, STOML1, OSBPL3, SLC39A9, PYM1, SLFN13, MITD1, BLTP3B, EXOC2, ACTB, TLR6, THYN1, VGLL4, CYP4V2, RAB8B, USF1,
CSTA, WASHC5, GBP7, CD52, ARL10, METTL4, HINT1, ERCC6L, SLC25A39, HOXC10, CCL5, MEF2C, C8orf33, WDR45, SASH3, RBCK1, CCDC126, WDR12, TRIM17, CITED2, KREMEN2, GRIPAP1, TRAF1, TRIM25, MAD2L2,
RNF123, CCRL2, ELL3, SIN3A, DUSP28, DENND4B, S100A10, TSSC4, ARMC2, ZNF143, HLA-DRA, RPL36A, NUB1, TMEM116, PSAP, GEM, HILPDA, PTPRJ, TRIM34, RAD9A, WRAP53, ESYT1, COX15, PTPRC, ALS2,
NUDT9, KLHL14, HLA-A, CASKIN2, CEP120, RAB3IP, GABARAP, EFCAB14, GTF3C5, ZNF263, HES7, PSMB10, IL12RB1, GEMIN7, FAM168A, PATJ, TMT1A, CASP9, DTWD1, ATP6V0A1, TFAP2A, PPP1R15B, TWF2, SLC37A2, NOTCH1,
RTP4, C21orf91, KHDRBS1, LSP1, ETV1, CD40, SYN3, IDE, PEX12, TTK, GBP1, REXO4, RPS26, TCF3, ASXL1, PARP8, ATOX1, ATG2B, H3C3, TMBIM4, FGFR1OP2, ARHGAP25, RPS3, AASDH, TRIP12,
LSG1, FMC1, CDKN2C, MYO1C, KMO, MLKL, HUS1, UBALD2, NADK, H2BC26, ZNF565, MAT2B, NMNAT1, MS4A1, TICAM2, RABGAP1L, ELF4, TOP3A, FAM149B1, KLHL38, SRPK2, GSKIP, RNF31, SKIDA1, HEXIM2,
HLX, PML, CASS4, MOG, KYNU, CCDC191, NUDT13, TBK1, LAPTM4A, MGAT5, CELF2, RPS20, ATP5MG, P2RY10, EMP3, MLLT10, DDX21, TNFRSF1B, CLDN10, TAP2, POLN, KDM3A, TASL, LPXN, MTRF1,
TMEM266, PTK2, ARMCX6, EPHA2, MARCKS, RNPEPL1, MRPL32, AMIGO2, TMX3, PPFIBP2, ARID5A, RIGI, CCNG2, MRPL3, PSD4, AGBL5, MRPL30, TSPAN14, PIK3R3, MZF1, SLC25A19, CREM

Gene set: IRF8-22096565-GC-B-MOUSE
Study: PMID:22096565
